Phenotype: Myocardial fibrosis
Species: Homo sapiens
Database: Human Phenotype Ontology gene annotations
Description: Myocardial fibrosis is characterized by dysregulated collagen turnover (increased synthesis predominates over unchanged or decreased degradation) and excessive diffuse collagen accumulation in the interstitial and perivascular spaces as well as by phenotypically transformed fibroblasts, termed myofibroblasts.
Identifier: HP:0001685
Parent terms: is a Abnormal myocardium morphology
Child terms with annotated genes: Interstitial cardiac fibrosis (11)

Genes with this phenotype in their diseases (13):
- ALMS1 (ALMS1 centrosome and basal body associated protein): Alström syndrome (ORPHA:64, occasional)
- FKTN (fukutin): muscular dystrophy-dystroglycanopathy (congenital with brain and eye anomalies), type A, 4 (OMIM:253800)
- JPH2 (junctophilin 2): hypertrophic cardiomyopathy 17 (OMIM:613873)
- LAMP2 (lysosome associated membrane protein 2): Danon disease (OMIM:300257)
- MYL2 (myosin light chain 2): myopathy, myofibrillar, 12, infantile-onset, with cardiomyopathy (OMIM:619424, 1/1)
- MYZAP (myocardial zonula adherens protein): cardiomyopathy, dilated, 2K (OMIM:620894, 4/4)
- POPDC2 (popeye domain cAMP effector 2): Cardiac Conduction Disease with or without Dilated Cardiomyopathy 2 (OMIM:621367, 2/3)
- PPA2 (inorganic pyrophosphatase 2): sudden cardiac failure, alcohol-induced (OMIM:617223); sudden cardiac failure, infantile (OMIM:617222, 1/6)
- PPP1R13L (protein phosphatase 1 regulatory subunit 13 like): arrhythmogenic cardiomyopathy with variable ectodermal abnormalities (OMIM:620519, 1/2)
- SERPINE1 (serpin family E member 1): Congenital plasminogen activator inhibitor type 1 deficiency (ORPHA:465, very rare)
- TGFB3 (transforming growth factor beta 3): arrhythmogenic right ventricular dysplasia 1 (OMIM:107970, 2/2)
- TRIM37 (tripartite motif containing 37): mulibrey nanism (OMIM:253250)
- TRIM63 (tripartite motif containing 63): hypertrophic cardiomyopathy 31 (OMIM:621270, 1/1)

Further genes annotated to more specific terms (11):
- ACTC1 (actin alpha cardiac muscle 1)
- DOLK (dolichol kinase)
- EMD (emerin)
- FLNC (filamin C)
- KIF20A (kinesin family member 20A)
- LMNA (lamin A/C)
- MYH7 (myosin heavy chain 7)
- MYPN (myopalladin)
- RPL3L (ribosomal protein L3 like)
- TNNI3 (troponin I3, cardiac type)
- TNNT2 (troponin T2, cardiac type)
